Compounds and their targets, DrugCentral
Organism: Haemonchus contortus

albendazole: Tubulin alpha chain (P50719; structural)
albendazole sulfoxide: Tubulin alpha chain (P50719; structural)
ivermectin: Glutamate-gated chloride channel (P91730; modulator; mechanism of action; ion channel)
